GO term: D-glutamate cyclase activity
Species: Rattus norvegicus
Database: Gene Ontology annotations
Description: Catalysis of the reaction: D-glutamate = 5-oxo-D-proline + H2O.
Identifier: GO:0047820
Parent terms: is a cyclase activity; is a hydro-lyase activity
Aspect: molecular function
Evidence codes: IBA biological aspect of ancestor; IEA electronic annotation; ISO sequence orthology

Genes annotated directly (1):
- Dglucy (D-glutamate cyclase): enables, IEA; IBA; ISO
